# ESCRT II complex

Organism: Saccharomyces cerevisiae S288C
Source: Gene Ontology annotations
Aspect: cellular component
Evidence codes: IBA biological aspect of ancestor; IDA direct assay; IEA electronic annotation; IPI physical interaction

An endosomal sorting complex required for transport and functions downstream of ESCRT I complex. It consists of the class E vacuolar protein sorting (Vps) proteins and is required for the membrane recruitment of ESCRT III complex and binds to ubiquitinated cargoes.

Genes annotated directly (3):
- VPS36 (ESCRT-II subunit protein VPS36): part of, IDA PMID:12194858; IPI PMID:15329733; IEA; IBA
- SNF8 (ESCRT-II subunit protein SNF8): part of, IDA PMID:12194858; IPI PMID:15329733; IEA; IBA
- VPS25 (ESCRT-II subunit protein VPS25): part of, IDA PMID:12194858; IPI PMID:15329733; IEA; IBA

Identifier: GO:0000814
Parent terms: is a ESCRT complex; is a membrane protein complex; part of endosome membrane
